Transcription factor: TAL2 (TAL bHLH transcription factor 2)
Species: Homo sapiens
Database: ChEA3 tissue library, brain
Content: genes co-expressed with the factor in samples of this tissue

Co-expressed genes (300):
RP11-259P15.4, AC013267.1, RP11-275A14.1, FCN2, FBXW12, OR7C2, MEIOB, RP11-351O1.4, ABCD1P5, SLC25A6P2, RP3-520B18.1, ZNF702P, PRPF8, HSPD1P5, LGALS7B, TBC1D3F, AC006042.8, RPL30P2, PPP2R5C, LRRN4, SPAG5, THUMPD3P1, TBC1D3P2, DNAJC19P5, OSTCP8,
RP11-30B1.1, RP11-1072C15.1, ARID2, CEP95, HSP90AB4P, EIF3IP1, LDHA, CTDSP2, DUXAP9, RP11-708L7.7, WDR59, RALGAPA1P1, CH17-472G23.1, FANCB, RAG2, RPL7P2, RP11-602M11.4, RP11-211A18.2, RP11-359B20.1, EVI5, RP11-51L5.5, PRIM2, SETP17, ACSS3, VRK2,
EIF2S1, DUSP10, SFTA3, C5orf34, MIR1915HG, INHBB, MCTS2, LINC03124, RPL9P30, NHSL1, LYG2, STX8P1, AC099799.1, KIF27, DUOX2, WNT3, PRELID2, SHLD2P1, RP11-646I6.3, TECRL, NLGN4Y, MTERF3, RP11-169L17.3, SLC30A7, SHLD2P3,
TSBP1, RBMY2FP, AC108938.3, AC019070.1, TMEM135, AKR1B10P2, GSDMB, UGGT2, IGDCC4, RPL19P18, PTBP2, GUSBP3, RP1-138B7.6, AK4P4, DCUN1D4, CICP5, ZNF835, PRDM5, PHF3, HSP90AB7P, RP11-115M14.1, TRMT13, IPO5P1, ZNF133, RP11-307A17.2,
ITIH1, AKAP9, HYDIN, MRPL42, DPPA3, FAM231D, BET1, KCNMB3, PTGIS, ZNF22, XX-CR54.1, AMZ2P1, RAD52, FTLP5, NXNL2, EYA3, C10orf71, MLF1, RP11-44F14.4, CTCFL, ZNF284, RAD1, ANXA8, KRT8P24, ASPN,
SYNC, ACSF3, POU2F3, DGLUCY, INTS6, TRAPPC3L, COG1, BMP2KL, RP11-453N18.1, RP11-294O2.1, SNX6, DDX27, DEPDC1B, UTP6, BICD2, RP11-153M7.3, HEY1, TRA2A, ADH4, RBPJP6, TPTEP1, ARX, YTHDC2, CICP26, UTS2B,
RASGEF1B, PIGFP2, TLR10, GALR1, ACRV1, NECTIN4, C2orf76, MBL1P, TACR2, YEATS4, CNOT9, PFDN1, RP11-767C4.1, SLC7A9, CCDC200, PRDX3, ZNF98, U82670.9, KCNA7, RUMY1, DDX3P3, PAFAH1B2, PELI2, P4HA3, AC092646.2,
IGHVII-28-2, CUL5, SYNE3, PDE6A, ZDHHC13, HCAR1, ARL4A, ZNF969P, TTC34, ADAM20, PCDHGA10, FGF10, G6PC1, ANGEL2, ACSM2B, JAM2, PURG, RP4-595K12.1, GOLGA2P11, TNFRSF11B, SERPINA10, PPIP5K2, LINC02898, TTC39C, SULT1E1,
BRS3, SCML2, ZC3HC1, CTC-359D24.3, CHMP1B2P, RBBP4, GPR50, MBD5, AC010412.1, AC022405.1, RIN2, SENP5, BMI1, OR7E59P, SAT1, IFT81, NBPF26, CTD-2311M21.2, PDK1, ZNF280D, GABRE, CLEC17A, SERPINI2, MPZL3, HTRA4,
NDUFV2P1, RPL3P1, ERCC8, TM4SF20, CNTNAP3B, RP11-340I6.6, FER1L5, IYD, CEP44, PIK3AP1, DMTF1, RPSAP66, TSPYL3, FBXO24, RP11-402K9.1, NPAP1P3, OCLN, ANKRD7, NAA30, PTGIR, TSPAN6, LRRC2, NECTIN3, RP11-455G16.1, ANKHD1,
ATP8B5P, DCAF8L2, RP11-277P12.6, PER2, MARCKS, RUNX2, IL12RB1, ABCC9, MSRB2, ITGA1, MCTP2, MKRN1, MARCKSL1P2, BRINP3, GPR137C, MRPL45, RP11-1281K21.2, TRPV3, NAPSA, RP11-187C18.3, CCDC169, PRELID3B, GADL1, ALPK1, HAMP,
FLAD1, DNAJC15, KLRD1, CRACR2A, AASS, C5AR1, SUCLG2P4, ARMC8, UGT2A1, TOR1AIP2, TULP1, DNAJC16, NOS2P3, REXO1L1P, COL6A6, DPY19L2, RP13-444K19.1, CD83, AP005901.1, STRN3, QTRT2, KCP, MRPS14, ILK, GSG1
